Organism: Homo sapiens
Source: Harmonizome dataset HuBMAP ASCT+B Annotations
Set type: cell type
Association: gene-cell type associations from curated genetic association studies
Measurement: association by various assays and literature curation

Genes (9):
CLDN5, CLEC14A, DKK2, ECSCR, EFNB2, GJA5, HEY1, NOTCH4, SOX17

Set: Systemic artery_CT1_endothelial cell of artery
Link: http://purl.obolibrary.org/obo/CL_1000413
